Organism: Homo sapiens
Source: GeneSigDB
Tissue: Colon
Study organism: Human
Platform: Custom cDNA Array
Source paper: PMID 16542501, Table21

Genes (29):
- ABCA2 (ATP binding cassette subfamily A member 2)
- ABL1 (ABL proto-oncogene 1, non-receptor tyrosine kinase)
- BCL2 (BCL2 apoptosis regulator)
- CASP1 (caspase 1)
- CES2 (carboxylesterase 2)
- CHEK1 (checkpoint kinase 1)
- CHEK2 (checkpoint kinase 2)
- COL4A2 (collagen type IV alpha 2 chain)
- COL6A1 (collagen type VI alpha 1 chain)
- COL6A2 (collagen type VI alpha 2 chain)
- E2F4 (E2F transcription factor 4)
- FOS (Fos proto-oncogene, AP-1 transcription factor subunit)
- ITGB6 (integrin subunit beta 6)
- JUN (Jun proto-oncogene, AP-1 transcription factor subunit)
- LAMB1 (laminin subunit beta 1)
- MAD2L1 (mitotic arrest deficient 2 like 1)
- MMP11 (matrix metallopeptidase 11)
- PEA15 (proliferation and apoptosis adaptor protein 15)
- RAD51 (RAD51 recombinase)
- RAD52 (RAD52 DNA repair protein)
- RECQL4 (RecQ like helicase 4)
- RERG (RAS like estrogen regulated growth inhibitor)
- RRAGD (Ras related GTP binding D)
- SERPINF1 (serpin family F member 1)
- TGFB1 (transforming growth factor beta 1)
- TGFBI (transforming growth factor beta induced)
- TOP1 (DNA topoisomerase I)
- TOP2B (DNA topoisomerase II beta)
- TP53 (tumor protein p53)

Signature: Colon_Graudens06_30genes
Table 2. Validation of microarray gene expression data
